microRNA: mmu-miR-135a-1-3p
Species: Mus musculus
Database: DIANA-TarBase v9

Targets supported by HITS-CLIP (23):
- Nbr1 (NBR1, autophagy cargo receptor)
- Map3k1 (mitogen-activated protein kinase kinase kinase 1)
- Cacul1 (CDK2 associated, cullin domain 1)
- Iqgap1 (IQ motif containing GTPase activating protein 1)
- Atosb (atos homolog B)
- Top2a (topoisomerase (DNA) II alpha)
- Cebpa (CCAAT/enhancer binding protein alpha)
- Tgfbr2 (transforming growth factor, beta receptor II)
- Nol9 (nucleolar protein 9)
- Pfas (phosphoribosylformylglycinamidine synthase (FGAR amidotransferase))
- Lrrc32 (leucine rich repeat containing 32)
- Jcad (junctional cadherin 5 associated)
- Gtpbp4 (GTP binding protein 4)
- Gnb2 (guanine nucleotide binding protein (G protein), beta 2)
- Net1 (neuroepithelial cell transforming gene 1)
- Sash1 (SAM and SH3 domain containing 1)
- Smarca5 (SNF2 related chromatin remodeling ATPase 5)
- Tmcc1 (transmembrane and coiled coil domains 1)
- Macf1 (microtubule-actin crosslinking factor 1)
- Nup153 (nucleoporin 153)
- Iffo2 (intermediate filament family orphan 2)
- Rps4x (ribosomal protein S4, X-linked)
- Hectd4 (HECT domain E3 ubiquitin protein ligase 4)
